SSH1
Homo sapiens, Harmonizome dataset DEPOD Substrates of Phosphatases

slingshot protein phosphatase 1. The protein encoded by this gene belongs to the slingshot homolog (SSH) family of phosphatases, which regulate actin filament dynamics. The SSH proteins dephosphorylate and activate the actin binding/depolymerizing factor cofilin, which subsequently binds to actin filaments and stimulates their disassembly. Cofilin is inactivated by kinases such as LIM domain kinase-1 (LIMK1), which may also be dephosphorylated and inactivated by SSH proteins. The SSH family thus appears to play a role in actin dynamics by reactivating cofilin proteins. Alternatively spliced transcript variants encoding different isoforms have been described for this gene. [provided by RefSeq, Aug 2011] (NCBI Entrez Gene Database, 54434)

Link: http://www.koehn.embl.de/depod/showp.php?gene=SSH1
Set type: phosphatase
Association: substrate-phosphatase associations from curation of literature and protein informatics databases
Measurement: association by data aggregation

Genes (4):
- CFL1 (cofilin 1)
- CORO1B (coronin 1B)
- DSTN (destrin, actin depolymerizing factor)
- LIMK1 (LIM domain kinase 1)
